# 11751374-Figure3

Organism: Homo sapiens
Source: Harmonizome dataset GeneSigDB Published Gene Signatures
Set type: PubMedID
Association: gene-PubMedID associations by PubMedID of publication reporting gene signature
Measurement: association by data aggregation

Genes (65):
- MAP1B (microtubule associated protein 1B)
- TNFRSF6B (TNF receptor superfamily member 6b)
- KCNH2 (potassium voltage-gated channel subfamily H member 2)
- FOXP1 (forkhead box P1)
- CNN3 (calponin 3)
- SCG2 (secretogranin II)
- GNAS (GNAS complex locus)
- EIF3D (eukaryotic translation initiation factor 3 subunit D)
- GUCY1A1 (guanylate cyclase 1 soluble subunit alpha 1)
- DLD (dihydrolipoamide dehydrogenase)
- TIMM44 (translocase of inner mitochondrial membrane 44)
- KIT (KIT proto-oncogene, receptor tyrosine kinase)
- RPL35A (ribosomal protein L35a)
- KANK2 (KN motif and ankyrin repeat domains 2)
- GOT1 (glutamic-oxaloacetic transaminase 1)
- SLC25A4 (solute carrier family 25 member 4)
- RPL27A (ribosomal protein L27a)
- PRDX2 (peroxiredoxin 2)
- ARF1 (ARF GTPase 1)
- FKBP1A (FKBP prolyl isomerase 1A)
- ARRDC1 (arrestin domain containing 1)
- ARF3 (ARF GTPase 3)
- CDX1 (caudal type homeobox 1)
- PFKM (phosphofructokinase, muscle)
- ABCA3 (ATP binding cassette subfamily A member 3)
- ALDH2 (aldehyde dehydrogenase 2 family member)
- RBM28 (RNA binding motif protein 28)
- COL1A2 (collagen type I alpha 2 chain)
- SOD3 (superoxide dismutase 3)
- BCHE (butyrylcholinesterase)
- UBA52 (ubiquitin A-52 residue ribosomal protein fusion product 1)
- ATP6V0E2 (ATPase H+ transporting V0 subunit e2)
- PTP4A3 (protein tyrosine phosphatase 4A3)
- RPS8 (ribosomal protein S8)
- PRKCQ (protein kinase C theta)
- SOD1 (superoxide dismutase 1)
- INPP5A (inositol polyphosphate-5-phosphatase A)
- AKR1A1 (aldo-keto reductase family 1 member A1)
- NES (nestin)
- ATP2A3 (ATPase sarcoplasmic/endoplasmic reticulum Ca2+ transporting 3)
- GOT2 (glutamic-oxaloacetic transaminase 2)
- SUPT4H1 (SPT4 homolog, DSIF elongation factor subunit)
- ZBTB4 (zinc finger and BTB domain containing 4)
- MOCS2 (molybdenum cofactor synthesis 2)
- PHF1 (PHD finger protein 1)
- KCNK3 (potassium two pore domain channel subfamily K member 3)
- GRN (granulin precursor)
- MST1 (macrophage stimulating 1)
- ANXA3 (annexin A3)
- RPL27 (ribosomal protein L27)
- SLC12A4 (solute carrier family 12 member 4)
- GLYR1 (glyoxylate reductase 1 homolog)
- SDHA (succinate dehydrogenase complex flavoprotein subunit A)
- GHR (growth hormone receptor)
- AGFG2 (ArfGAP with FG repeats 2)
- SFRP1 (secreted frizzled related protein 1)
- DCUN1D4 (defective in cullin neddylation 1 domain containing 4)
- H2BC21 (H2B clustered histone 21)
- MAP2 (microtubule associated protein 2)
- FAM149A (family with sequence similarity 149 member A)
- NBN (nibrin)
- BCAP31 (B cell receptor associated protein 31)
- IGFBP4 (insulin like growth factor binding protein 4)
- AAMP (angio associated migratory cell protein)
- GPR20 (G protein-coupled receptor 20)

Study: PMID:11751374
Link: http://genesigdb.org/genesigdb/signaturedetail.jsp?signatureId=11751374-Figure3
